Organism: Macaca mulatta
Source: Gene Ontology annotations
Aspect: biological process
Evidence codes: IEA electronic annotation

Genes annotated directly (3):
- ABI3 (ABI family member 3): involved in, IEA
- SLIT2 (slit guidance ligand 2): involved in, IEA
- HRG (histidine rich glycoprotein): involved in, IEA

GO term: negative regulation of lamellipodium assembly
Any process that decreases the rate, frequency or extent of the formation of a lamellipodium, a thin sheetlike extension of the surface of a migrating cell.
Identifier: GO:0010593
Parent terms: is a regulation of lamellipodium assembly; is a negative regulation of plasma membrane bounded cell projection assembly; is a negative regulation of lamellipodium organization
Regulates: negatively regulates lamellipodium assembly
